ubiquitin conjugating enzyme complex
Gallus gallus, Gene Ontology annotations

Any complex that possesses ubiquitin conjugating enzyme activity.

Identifier: GO:0031371
Parent terms: is a intracellular protein-containing complex; is a transferase complex
Child terms with annotated genes: HULC complex (2)
Aspect: cellular component
Evidence codes: IBA biological aspect of ancestor

Genes annotated directly (2):
- UBE2V1 (ubiquitin conjugating enzyme E2 V1): part of, IBA
- UBE2V2 (ubiquitin conjugating enzyme E2 V2): part of, IBA

Further genes annotated to more specific terms (2):
- RNF20 (ring finger protein 20)
- UBE2B (ubiquitin conjugating enzyme E2 B)
